PIK3C3
Homo sapiens, miEAA, miRTarBase mature

microRNAs (15):
- hsa-miR-4709-3p
- hsa-miR-98-5p
- hsa-miR-29b-2-5p
- hsa-miR-3148
- hsa-miR-149-5p
- hsa-miR-4699-5p
- hsa-miR-129-5p
- hsa-miR-5087
- hsa-miR-5583-3p
- hsa-miR-3978
- hsa-miR-4635
- hsa-miR-6124
- hsa-miR-659-3p
- hsa-miR-8068
- hsa-miR-5579-5p
